# ectodermal dysplasia and immunodeficiency 2

Organism: Mus musculus
Source: Alliance of Genome Resources disease annotations
Evidence codes: IEA electronic annotation

An ectodermal dysplasia and immunodeficiency that is characterized by variable features of ectodermal dysplasia (e.g., hypo/anhidrosis, sparse hair, tooth anomalies) and various immunologic and infectious phenotypes of differing severity and that has material basis in heterozygous mutation in the NFKBIA gene on chromosome 14q13.

Associated genes (1):
- Nfkbia (nuclear factor of kappa light polypeptide gene enhancer in B cells inhibitor, alpha): implicated via orthology, IEA based on NFKBIA (Hsa)

Identifier: DOID:0081079
Synonyms: anhidrotic ectodermal dysplasia with immunodeficiency 2; anhidrotic ectodermal dysplasia with T-cell immunodeficiency, autosomal dominant; EDAID2; hypohidrotic ectodermal dysplasia with immunodeficiency 2; NFKBIA-RELATED DISORDER
Parent terms: is a autosomal dominant disease; is a ectodermal dysplasia and immune deficiency
